Brd4 (bromodomain containing 4)
Mus musculus, TransmiR v3, ChIP-seq

Level 1: binding at a predicted promoter (180):
mmu-mir-101c, mmu-mir-10a, mmu-mir-1191b, mmu-mir-1195, mmu-mir-1199, mmu-mir-12180, mmu-mir-12181, mmu-mir-12182, mmu-mir-12185, mmu-mir-12186, mmu-mir-12187, mmu-mir-12188, mmu-mir-12191, mmu-mir-12192, mmu-mir-12193, mmu-mir-12194, mmu-mir-12196, mmu-mir-12197, mmu-mir-12198, mmu-mir-12200, mmu-mir-12201, mmu-mir-12202, mmu-mir-12205, mmu-mir-12206, mmu-mir-1231,
mmu-mir-124-2, mmu-mir-124b, mmu-mir-125b-1, mmu-mir-125b-2, mmu-mir-126b, mmu-mir-1271, mmu-mir-128-2, mmu-mir-129-2, mmu-mir-132, mmu-mir-135a-1, mmu-mir-135b, mmu-mir-138-1, mmu-mir-138-2, mmu-mir-139, mmu-mir-142b, mmu-mir-146b, mmu-mir-187, mmu-mir-1895, mmu-mir-1905, mmu-mir-192, mmu-mir-1932, mmu-mir-194-2, mmu-mir-1941, mmu-mir-1945, mmu-mir-1946a,
mmu-mir-1946b, mmu-mir-1956, mmu-mir-195a, mmu-mir-196a-1, mmu-mir-1970b, mmu-mir-1970c, mmu-mir-203b, mmu-mir-204, mmu-mir-212, mmu-mir-219a-1, mmu-mir-21c, mmu-mir-290b, mmu-mir-292b, mmu-mir-3059, mmu-mir-3073b, mmu-mir-3074-2, mmu-mir-3079, mmu-mir-3081, mmu-mir-3083b, mmu-mir-3086, mmu-mir-3088, mmu-mir-3089, mmu-mir-3099, mmu-mir-3100, mmu-mir-3104,
mmu-mir-342, mmu-mir-3471-1, mmu-mir-3473c, mmu-mir-34b, mmu-mir-34c, mmu-mir-365-2, mmu-mir-374c, mmu-mir-3968, mmu-mir-449a, mmu-mir-449b, mmu-mir-449c, mmu-mir-466k, mmu-mir-483, mmu-mir-484, mmu-mir-486a, mmu-mir-488, mmu-mir-497a, mmu-mir-497b, mmu-mir-5103, mmu-mir-5104b, mmu-mir-5112, mmu-mir-5119, mmu-mir-5126, mmu-mir-5129, mmu-mir-5135,
mmu-mir-5136, mmu-mir-5615-1, mmu-mir-5615-2, mmu-mir-5620, mmu-mir-5627, mmu-mir-615, mmu-mir-6236, mmu-mir-6347, mmu-mir-6358, mmu-mir-6361, mmu-mir-6366, mmu-mir-6367, mmu-mir-6369, mmu-mir-6376, mmu-mir-6383, mmu-mir-6405, mmu-mir-6406, mmu-mir-6409, mmu-mir-6415, mmu-mir-6420, mmu-mir-6546, mmu-mir-670, mmu-mir-674, mmu-mir-6906, mmu-mir-6923,
mmu-mir-6924, mmu-mir-6927, mmu-mir-6941, mmu-mir-6944, mmu-mir-695, mmu-mir-6957, mmu-mir-6969, mmu-mir-6973a, mmu-mir-6974, mmu-mir-6981, mmu-mir-6991, mmu-mir-7005, mmu-mir-7007, mmu-mir-7010, mmu-mir-7025, mmu-mir-7040, mmu-mir-7044, mmu-mir-7056, mmu-mir-7072, mmu-mir-7091, mmu-mir-713, mmu-mir-718, mmu-mir-7214, mmu-mir-7216, mmu-mir-7226,
mmu-mir-7233, mmu-mir-7240, mmu-mir-762, mmu-mir-7656, mmu-mir-7658, mmu-mir-7671, mmu-mir-7681, mmu-mir-7684, mmu-mir-7688, mmu-mir-7a-2, mmu-mir-804, mmu-mir-8091, mmu-mir-8096, mmu-mir-8099-1, mmu-mir-8105, mmu-mir-8109, mmu-mir-8110, mmu-mir-8111, mmu-mir-8113, mmu-mir-8115, mmu-mir-8119, mmu-mir-8120, mmu-mir-873a, mmu-mir-876, mmu-mir-9-2,
mmu-mir-9-3, mmu-mir-9718, mmu-mir-9b-1, mmu-mir-9b-2, mmu-mir-9b-3

Level 2: binding at a promoter supported by high-throughput data (664):
mmu-mir-7117 mmu-mir-669g mmu-mir-669a-8 mmu-mir-7648 mmu-mir-219c mmu-mir-467a-9 mmu-mir-708 mmu-mir-7060 mmu-let-7a-1 mmu-mir-28a mmu-mir-701 mmu-mir-669a-10 mmu-mir-7027 mmu-mir-7032 mmu-mir-26b mmu-mir-92a-1 mmu-mir-8093 mmu-mir-1291 mmu-mir-31 mmu-mir-29c mmu-mir-6940 mmu-mir-6958 mmu-mir-96 mmu-mir-6971 mmu-mir-6908
mmu-mir-7212 mmu-mir-199b mmu-mir-1907 mmu-mir-5617 mmu-mir-7661 mmu-mir-219b mmu-mir-6930 mmu-mir-669m-1 mmu-mir-7015 mmu-mir-6928 mmu-mir-343 mmu-mir-5124a mmu-mir-30c-2 mmu-mir-181b-1 mmu-mir-705 mmu-mir-707 mmu-mir-7663 mmu-mir-22 mmu-mir-193a mmu-mir-669a-2 mmu-mir-466b-7 mmu-mir-678 mmu-mir-3960 mmu-mir-467a-6 mmu-mir-7676-2
mmu-mir-6392 mmu-mir-297a-4 mmu-mir-5621 mmu-mir-466b-6 mmu-mir-669a-3 mmu-mir-6963 mmu-mir-7662 mmu-mir-669a-7 mmu-mir-363 mmu-mir-1668 mmu-mir-450a-1 mmu-mir-5131 mmu-mir-18a mmu-mir-3102 mmu-mir-7075 mmu-mir-6979 mmu-mir-7065 mmu-mir-1983 mmu-mir-1903 mmu-mir-320 mmu-mir-7115 mmu-mir-7225 mmu-mir-466b-1 mmu-mir-6943 mmu-mir-106a
mmu-mir-6995 mmu-mir-6956 mmu-mir-671 mmu-mir-7089 mmu-mir-6987 mmu-mir-467a-10 mmu-mir-5624 mmu-mir-7a-1 mmu-mir-19b-2 mmu-mir-6949 mmu-let-7c-2 mmu-mir-7009 mmu-mir-29a mmu-mir-19b-1 mmu-mir-6955 mmu-mir-1957a mmu-mir-6896 mmu-mir-297b mmu-mir-103-2 mmu-mir-1191a mmu-mir-429 mmu-mir-340 mmu-mir-7650 mmu-mir-466m mmu-mir-92a-2
mmu-let-7d mmu-mir-3474 mmu-mir-6978 mmu-mir-5120 mmu-mir-7020 mmu-mir-7227 mmu-mir-7034 mmu-mir-3066 mmu-mir-6936 mmu-mir-196b mmu-let-7g mmu-mir-3084-2 mmu-mir-466p mmu-mir-5116 mmu-mir-6964 mmu-mir-6939 mmu-mir-466d mmu-mir-761 mmu-mir-6959 mmu-mir-1933 mmu-mir-3094 mmu-mir-692-2 mmu-mir-6925 mmu-mir-7068 mmu-mir-7118
mmu-mir-6929 mmu-mir-302c mmu-mir-3076 mmu-mir-669o mmu-mir-3069 mmu-mir-7077 mmu-mir-188 mmu-mir-207 mmu-mir-1938 mmu-mir-8100 mmu-mir-3075 mmu-mir-3620 mmu-mir-15b mmu-mir-181d mmu-mir-467a-2 mmu-mir-3077 mmu-mir-183 mmu-mir-7012 mmu-mir-7022 mmu-mir-1898 mmu-mir-7038 mmu-mir-7008 mmu-mir-3097 mmu-mir-100 mmu-mir-7666
mmu-mir-15a mmu-mir-669p-1 mmu-mir-7081 mmu-mir-7063 mmu-mir-466b-5 mmu-mir-302a mmu-mir-652 mmu-mir-7030 mmu-mir-7064 mmu-mir-7119 mmu-mir-7668 mmu-mir-6977 mmu-mir-6915 mmu-mir-1982 mmu-mir-692-3 mmu-mir-8102 mmu-mir-677 mmu-mir-546 mmu-mir-466b-8 mmu-mir-6402 mmu-mir-3569 mmu-mir-5122 mmu-mir-8092 mmu-mir-669a-12 mmu-mir-6391
mmu-mir-721 mmu-mir-6997 mmu-mir-293 mmu-mir-7660 mmu-mir-33 mmu-mir-1a-2 mmu-mir-1962 mmu-mir-6998 mmu-mir-3535 mmu-mir-505 mmu-mir-8106 mmu-mir-423 mmu-mir-297a-3 mmu-mir-1839 mmu-mir-210 mmu-mir-30d mmu-mir-362 mmu-mir-7084 mmu-mir-297a-2 mmu-mir-294 mmu-mir-466f-1 mmu-mir-7043 mmu-mir-338 mmu-mir-16-2 mmu-mir-669a-1
mmu-mir-30e mmu-mir-6905 mmu-mir-1968 mmu-mir-6353 mmu-mir-1958 mmu-mir-26a-1 mmu-mir-7013 mmu-mir-7028 mmu-mir-6374 mmu-mir-455 mmu-mir-9768 mmu-mir-8118 mmu-mir-5616 mmu-mir-6988 mmu-mir-98 mmu-mir-7235 mmu-mir-7090 mmu-mir-7039 mmu-mir-10b mmu-let-7f-1 mmu-mir-1931 mmu-mir-7083 mmu-mir-6898 mmu-mir-103-1 mmu-mir-5098
mmu-mir-295 mmu-mir-5123 mmu-mir-6541 mmu-mir-7238 mmu-mir-669k mmu-mir-7041 mmu-mir-3473f mmu-mir-6967-1 mmu-mir-669c mmu-mir-3473d mmu-mir-7058 mmu-mir-129-1 mmu-mir-532 mmu-mir-7051 mmu-mir-664 mmu-mir-3103 mmu-mir-466h mmu-mir-6907 mmu-mir-7087 mmu-mir-7003 mmu-mir-6953 mmu-mir-6394 mmu-mir-7067 mmu-mir-7036a mmu-mir-128-1
mmu-mir-7647 mmu-mir-466c-1 mmu-mir-1896 mmu-mir-879 mmu-mir-26a-2 mmu-mir-199a-2 mmu-mir-698 mmu-mir-467a-1 mmu-mir-7085 mmu-mir-3108 mmu-mir-669b mmu-mir-6932 mmu-mir-697 mmu-mir-1936 mmu-mir-467c mmu-mir-9769 mmu-mir-5113 mmu-mir-6904 mmu-let-7e mmu-mir-7651 mmu-mir-5046 mmu-mir-190a mmu-mir-3078 mmu-mir-1190 mmu-mir-8104
mmu-mir-598 mmu-mir-3473e mmu-mir-692-1 mmu-mir-23b mmu-mir-5130 mmu-mir-3087 mmu-mir-148b mmu-mir-6965 mmu-mir-7061 mmu-mir-302d mmu-mir-185 mmu-mir-450b mmu-mir-7001 mmu-mir-125a mmu-mir-3572 mmu-mir-1892 mmu-mir-7219 mmu-mir-6985 mmu-mir-467d mmu-mir-6946 mmu-mir-7677 mmu-mir-8108 mmu-mir-7079 mmu-mir-6975 mmu-mir-3473g
mmu-mir-7006 mmu-mir-6910 mmu-mir-122 mmu-mir-500 mmu-mir-7070 mmu-mir-7b mmu-mir-5618 mmu-mir-29b-1 mmu-mir-6916 mmu-mir-291a mmu-mir-149 mmu-mir-5134 mmu-mir-7002 mmu-mir-491 mmu-mir-669d-2 mmu-mir-17 mmu-mir-466f-2 mmu-mir-7664 mmu-mir-3057 mmu-mir-292a mmu-mir-467e mmu-mir-6922 mmu-mir-7673 mmu-mir-669a-5 mmu-mir-6986
mmu-mir-6897 mmu-mir-6538 mmu-mir-3095 mmu-mir-7088 mmu-mir-211 mmu-mir-3154 mmu-mir-6902 mmu-mir-7116 mmu-mir-7047 mmu-mir-7237 mmu-mir-744 mmu-let-7f-2 mmu-mir-6345 mmu-mir-301b mmu-mir-6909 mmu-mir-7023 mmu-mir-7231 mmu-mir-378a mmu-mir-6920 mmu-mir-3618 mmu-mir-7016 mmu-mir-6976 mmu-mir-1929 mmu-mir-6996 mmu-mir-5622
mmu-mir-503 mmu-mir-6914 mmu-mir-130a mmu-mir-5133 mmu-mir-335 mmu-mir-688 mmu-mir-7031 mmu-mir-1949 mmu-mir-7024 mmu-mir-3109 mmu-mir-7029 mmu-mir-686 mmu-mir-8103 mmu-mir-203 mmu-mir-1947 mmu-mir-148a mmu-mir-6400 mmu-mir-25 mmu-mir-672 mmu-mir-7646 mmu-mir-3098 mmu-mir-191 mmu-mir-7071 mmu-mir-23a mmu-mir-18b
mmu-mir-702 mmu-mir-8090 mmu-mir-24-2 mmu-mir-7049 mmu-mir-669d mmu-mir-6973b mmu-mir-3112 mmu-mir-1960 mmu-mir-1b mmu-mir-669i mmu-mir-466b-4 mmu-mir-186 mmu-mir-150 mmu-mir-6980 mmu-mir-1950 mmu-mir-7652 mmu-mir-5125 mmu-mir-7021 mmu-mir-7062 mmu-mir-467b mmu-mir-6403 mmu-mir-6938 mmu-mir-2861 mmu-mir-6539 mmu-mir-7069
mmu-mir-6918 mmu-mir-6935 mmu-mir-7665 mmu-mir-669f mmu-mir-6537 mmu-mir-5619 mmu-mir-6418 mmu-mir-467a-3 mmu-mir-7676-1 mmu-mir-1843b mmu-mir-7672 mmu-mir-1942 mmu-mir-324 mmu-mir-126a mmu-mir-669m-2 mmu-mir-1843a mmu-mir-6899 mmu-mir-291b mmu-mir-6999 mmu-mir-5132 mmu-mir-7669 mmu-mir-6962 mmu-mir-7019 mmu-mir-7011 mmu-mir-7657
mmu-mir-1954 mmu-mir-760 mmu-mir-3971 mmu-mir-6994 mmu-mir-345 mmu-mir-6912 mmu-mir-7654 mmu-mir-1964 mmu-mir-6901 mmu-mir-3113 mmu-mir-1306 mmu-mir-151 mmu-mir-7004 mmu-mir-7055 mmu-mir-214 mmu-mir-6241 mmu-mir-6989 mmu-mir-6954 mmu-mir-6399 mmu-mir-425 mmu-mir-5625 mmu-mir-1893 mmu-mir-1902 mmu-mir-5710 mmu-mir-2139
mmu-mir-3063 mmu-mir-466f-3 mmu-mir-669e mmu-mir-6960 mmu-mir-1934 mmu-let-7a-2 mmu-mir-1198 mmu-mir-6984 mmu-mir-467a-5 mmu-mir-6359 mmu-mir-6913 mmu-mir-5107 mmu-mir-466e mmu-mir-133a-2 mmu-mir-3967 mmu-mir-30a mmu-mir-6990 mmu-mir-223 mmu-mir-6966 mmu-mir-466o mmu-mir-7053 mmu-mir-7082 mmu-mir-719 mmu-mir-6934 mmu-mir-467a-4
mmu-mir-7213 mmu-mir-763 mmu-mir-27a mmu-mir-6992 mmu-mir-1249 mmu-mir-339 mmu-mir-6387 mmu-let-7i mmu-mir-351 mmu-mir-5623 mmu-mir-1951 mmu-mir-200b mmu-mir-700 mmu-mir-466c-3 mmu-mir-8101 mmu-mir-669a-6 mmu-mir-1963 mmu-mir-322 mmu-mir-5101 mmu-mir-3084-1 mmu-mir-6968 mmu-mir-7017 mmu-mir-153 mmu-mir-6967-2 mmu-mir-106b
mmu-mir-687 mmu-mir-7037 mmu-mir-7073 mmu-mir-7074 mmu-mir-7687 mmu-mir-155 mmu-mir-3058 mmu-mir-8098 mmu-mir-181c mmu-mir-181a-2 mmu-mir-130b mmu-mir-5121 mmu-mir-5128 mmu-mir-19a mmu-mir-21a mmu-mir-7659 mmu-mir-3068 mmu-mir-1a-1 mmu-mir-7578 mmu-mir-7026 mmu-mir-6945 mmu-mir-7674 mmu-mir-669l mmu-mir-3064 mmu-mir-872
mmu-mir-669h mmu-mir-6952 mmu-mir-331 mmu-mir-669a-9 mmu-mir-124-1 mmu-mir-6948 mmu-mir-3092 mmu-mir-3101 mmu-mir-450a-2 mmu-mir-6516 mmu-mir-1948 mmu-mir-1894 mmu-mir-669a-11 mmu-mir-7018 mmu-mir-7048 mmu-mir-5106 mmu-mir-145a mmu-mir-361 mmu-mir-367 mmu-mir-290a mmu-mir-1966 mmu-mir-7052 mmu-mir-6917 mmu-mir-297c mmu-mir-1943
mmu-mir-6933 mmu-mir-7667 mmu-mir-6911 mmu-mir-6970 mmu-mir-6371 mmu-mir-3067 mmu-mir-6769b mmu-mir-466l mmu-mir-7057 mmu-mir-466q mmu-mir-30c-1 mmu-mir-101a mmu-mir-3061 mmu-mir-6921 mmu-mir-877 mmu-mir-3060 mmu-mir-6937 mmu-mir-6900 mmu-mir-181a-1 mmu-mir-101b mmu-mir-6942 mmu-mir-467a-7 mmu-mir-199a-1 mmu-mir-7678 mmu-mir-1930
mmu-mir-1967 mmu-mir-7033 mmu-mir-8095 mmu-mir-7670 mmu-mir-466g mmu-mir-466a mmu-mir-182 mmu-mir-704 mmu-mir-3091 mmu-mir-6961 mmu-mir-99b mmu-mir-181b-2 mmu-mir-32 mmu-mir-706 mmu-mir-574 mmu-mir-6972 mmu-mir-107 mmu-mir-8094 mmu-mir-7050 mmu-mir-8116 mmu-mir-6919 mmu-mir-7042 mmu-mir-24-1 mmu-mir-7653 mmu-mir-669a-4
mmu-mir-7000 mmu-mir-466n mmu-mir-6903 mmu-mir-8114 mmu-mir-6407 mmu-mir-1981 mmu-mir-350 mmu-mir-466b-3 mmu-mir-7046 mmu-mir-20a mmu-mir-124-3 mmu-mir-133a-1 mmu-mir-467a-8 mmu-mir-7054 mmu-mir-142a mmu-mir-501 mmu-mir-7682 mmu-mir-8112 mmu-mir-8107 mmu-mir-6931 mmu-mir-693 mmu-mir-16-1 mmu-mir-5114 mmu-mir-302b mmu-mir-7655
mmu-mir-29b-2 mmu-let-7b mmu-mir-466b-2 mmu-mir-6947 mmu-mir-669j mmu-mir-8097 mmu-mir-6926 mmu-mir-140 mmu-mir-3062 mmu-mir-20b mmu-mir-5100 mmu-mir-568 mmu-mir-6993 mmu-mir-709 mmu-mir-7675 mmu-mir-1955 mmu-mir-7045 mmu-mir-200a mmu-mir-669p-2 mmu-mir-7036b mmu-mir-326 mmu-mir-6951 mmu-mir-681 mmu-mir-27b mmu-mir-146a
mmu-mir-1927 mmu-mir-5709 mmu-mir-92b mmu-mir-7059 mmu-mir-7078 mmu-mir-301a mmu-mir-466c-2 mmu-mir-542 mmu-mir-7092 mmu-mir-147 mmu-mir-3082 mmu-mir-1192 mmu-mir-143 mmu-mir-93
